hsa-miR-449a
Homo sapiens, Harmonizome dataset MiRTarBase microRNA Targets

Link: http://mirtarbase.mbc.nctu.edu.tw/php/detail.php?mirtid=MIRT006446
Set type: microRNA
Association: target gene-microRNA associations from low-throughput or high-throughput microRNA targeting studies
Measurement: association by data aggregation

Genes (14):
BCL2 CCN5 CCND1 CCNE2 CDC25A CDK4 CDK6 GMNN HDAC1 HDAC8 HNF4A MET NOTCH1 SIRT1
